Disease: Hereditary Factor XIII Deficiency
Species: Homo sapiens
Database: DisGeNET, all sources
UMLS: C0015530
Class: Disease or Syndrome

Score 0.3 or more (2):
F13A1, F13B

Score below 0.1, mostly text-mined (8):
F2, F3, F10, LPA, MMP2, MMP9, TNFSF14, NBEAL2
